ADCK5 (aarF domain containing kinase 5)
Homo sapiens, KEA3, BioGRID 2021 library

Content: binding partners from BioGRID

Interacting proteins (12):
- ADCK5 (aarF domain containing kinase 5)
- C1QBP (complement C1q binding protein)
- CHCHD2 (coiled-coil-helix-coiled-coil-helix domain containing 2)
- FUS (FUS DNA/RNA binding protein)
- HOGA1 (4-hydroxy-2-oxoglutarate aldolase 1)
- HSPA6 (heat shock protein family A (Hsp70) member 6)
- IMMT (inner membrane mitochondrial protein)
- NOTCH2NLA (notch 2 N-terminal like A)
- PMPCB (peptidase, mitochondrial processing subunit beta)
- RHOD (ras homolog family member D)
- STOML2 (stomatin like 2)
- TNS2 (tensin 2)
